Organism: Homo sapiens
Source: ChEA3 tissue library, prostate
Content: genes co-expressed with the factor in samples of this tissue

Co-expressed genes (300):
EGR3, ATF3, EGR1, SLC2A3, ZFP36, NR4A3, BTG2, MIDEAS, MMP19, PPP1R12B, MACF1, ADAMTS4, FOSB, NR4A1, VMP1, DIP2C-AS1, PIEZO2, KLF6, PBX1, AK3P5, PHLDB1, FOS, MAML2, FRMD4A, ARID5B,
PCSK7, TCF7L2, DACT1, CRISPLD2, EMP1, CCN1, GAB2, SYT2, RORA, HIC1, PARVA, TSSC2, SORBS1, VSTM4, ZEB1, RP11-631M6.3, RASGEF1B, ZNF331, AF111168.1, AC009060.1, ITGA5, SYNE1, MDM4, NPIPB4, JUN,
NHSL2, TRIB1, ITPRIP, HIPK3, CACNA1C, SMG1P7, FOSL2, AOPEP, SOCS3, ADAMTSL4, PER2, TACC2, NDEL1, KLF2, DNHD1, CFLAR, SVIL, AKAP13, RP11-437B10.1, SYTL4, NFASC, TATDN1P1, MCL1, NUTM2D, CACNB2,
NR4A2, CHD2, TPCN2, ASH1L, C2CD3, SHROOM4, ATXN1, HELB, ATP5PDP4, KIAA1217, VPS13D, ZNF354B, RP11-9J18.1, INSYN2A, TSC22D2, ACOT11, SETBP1, AHNAK, ANKLE1, KCND3, AC004813.1, RNF152, RABGAP1L, KMT2A, ADGRE2,
RUFY3, AL136097.1, MEF2D, CSRNP1, PEAK1, CCN2, SMG1, NBPF9, REL, STARD9, PCF11, ETF1P2, CSRP1, REV3L, ANKRD44, SMG6, NFATC2, ATXN3, CRY2, AC010970.2, BCO2, NOTCH2NLA, AGO3, DLC1, LRCH1,
NFKBIZ, PREX2, OLR1, CLEC2D, NT5DC3, CREBBP, SPATA31G1, PLA2R1, PLXDC2, APOLD1, SLC22A20P, RP11-455G16.1, RIC3, FILIP1L, SCHIP1, CARINH, ITGAX, PLEKHO2, CGNL1, RBM47, TCF4, ZEB2, ITK, TMEM106A, KLF8,
PGM2L1, SAMD4A, C5AR1, ALPK1, LDLRAD4, PIGL, PALLD, HMCN1, PLEKHA5, FOXO1, CIITA, OLA1P3, WTIP, SBF2, SMG1P3, GLB1L3, COL4A3, LINC02898, MYO18A, AC073333.1, JUNB, UBAP1L, SCART1, TEP1, TCF7,
PLEKHG2, SOCS2, ACCS, FMNL3, RC3H1, SHANK2, LARGE1, GPR183, CA5B, ESRRG, SYNPO2, RP11-347C12.1, LRRTM2, AKR1B15, NFIA, AKNA, TVP23C, CNKSR3, HLA-L, ZNF483, SLFN12L, ADAM28, RP11-551L14.4, NUTM2B, RRBP1,
AC010240.2, AC017081.1, AC017081.3, MAGI2, ABCA8, KLHL6, MPPED2, ARID1B, MYO1F, MYO9A, SLF2, ZNF277, PRKCH, KLRD1, ITIH5, SMG1P1, IRF1, NFATC1, AMN1, DRC8, SMG1P4, HIVEP3, TNS1, RP11-10O17.1, PDE6A,
ODF2L, APOL4, GTF2IRD2, CRACR2A, ECHDC2, GPRASP1, RPS20P22, EFCAB12, CD84, TSHZ2, KDM6B, ENOSF1, RP11-274B21.1, NIBAN3, RPL29P14, SNX32, ATXN7, SH3PXD2A, PLAGL1, PLEKHM1P1, NEDD4, RP11-139K1.2, AP000347.2, CSPG4P12, KIR3DX1,
DMD, C4BPB, ERC1, GALNT16, SLC14A2, CYB5R4, GPRIN3, ABCA6, SELE, ZNF487, PRDX3P1, IRAG1, AKT3, CLMN, RP5-916O11.3, IGF1, BEST1, BAZ2B, LRMDA, ANKRD36, RBMS3, LPAL2, WEE1, CDKL5, GSG1,
DACH1, COL4A4, LDB3, ACACB, FBXO32, ARL10, CDHR5, ZBTB20, ZNF333, ALG11, RGPD6, TCAF2, GSDMB, FAM133B, GVINP1, GADL1, TRIM38, ARIH1, KLF9, ITGA1, AP4S1, PRSS48, STAG3, AL023875.1, TET1

Transcription factor: EGR2 (early growth response 2)
